cilium disassembly
Homo sapiens, Gene Ontology annotations

A cellular process that results in the breakdown of a cilium.

Identifier: GO:0061523
Synonyms: cilium resorption
Parent terms: is a cilium organization; is a organelle disassembly
Child terms with annotated genes: axonemal microtubule depolymerization (1)
Aspect: biological process
Evidence codes: IDA direct assay; IEA electronic annotation; IMP mutant phenotype; ISS sequence or structural similarity

Genes annotated directly (5):
- CCDC66 (coiled-coil domain containing 66): involved in, ISS; IEA
- RRP7A (ribosomal RNA processing 7 homolog A): involved in, IMP PMID:33199730
- AURKA (aurora kinase A): involved in, IMP PMID:17604723
- HDAC6 (histone deacetylase 6): involved in, IMP PMID:17604723; IDA PMID:26246421
- NEDD9 (neural precursor cell expressed, developmentally down-regulated 9): involved in, IMP PMID:17604723

Further genes annotated to more specific terms (1):
- KIF19 (kinesin family member 19)
